Neural crest cell, Periosteum
Mus musculus, CellMarker 2.0

Cell Ontology: CL:0011012
Papers: Single-cell transcriptomic landscapes of the otic neuronal lineage at multiple early embryonic ages. Cell reports 2022 (PMID 35320729)
Tissue: Periosteum
Condition: normal

Marker genes (2):
- Pax3 (paired box 3): experiment (PMID 35320729)
- Sox10 (SRY (sex determining region Y)-box 10): experiment (PMID 35320729)
